chorismate metabolic process
Saccharomyces cerevisiae S288C, Gene Ontology annotations

The chemical reactions and pathways involving chorismate, the anion of (3R-trans)-3-((1-carboxyethenyl)oxy)-4-hydroxy-1,5-cyclohexadiene-1-carboxylic acid.

Identifier: GO:0046417
Synonyms: chorismate metabolism
Parent terms: is a dicarboxylic acid metabolic process
Child terms with annotated genes: chorismate biosynthetic process (4)
Aspect: biological process
Evidence codes: IDA direct assay; IEA electronic annotation; RCA reviewed computational analysis

Genes annotated directly (1):
- ARO7 (chorismate mutase ARO7): involved in, IDA PMID:10428795; IDA PMID:10894726; IDA PMID:31498992; IEA; 1 more

Genes annotated directly: involved in, RCA (27):
PHA2 FOL1 TRP3 ADE3 DFR1 ARO3 TRP5 ARO4 FOL2 MIS1 TRP4 MTD1 MET12 SHM1 ARO8 FOL3 ABZ2 ARO1 CDC21 ABZ1 ARO9 ARO2 MET13 SHM2 TRP1
TYR1 HIS5

Complexes and other annotated entities (2):
- Anthranilate synthase complex: involved in, RCA
- Glycine decarboxylase multienzyme complex: involved in, RCA
